# gap junction

Organism: Rattus norvegicus
Source: Gene Ontology annotations
Aspect: cellular component
Evidence codes: IDA direct assay; IEA electronic annotation; ISO sequence orthology; ISS sequence or structural similarity; TAS traceable author statement

A cell-cell junction composed of pannexins or innexins and connexins, two different families of channel-forming proteins.

Genes annotated directly (23):
- Gjb2 (gap junction protein, beta 2): located in, IDA PMID:12064610; IDA PMID:12123633; IEA; ISO
- Des (desmin): located in, IDA (part of regular ventricular cardiac myocyte) PMID:17673670
- Dbn1 (drebrin 1): located in, ISO
- Gjd2 (gap junction protein, delta 2): located in, TAS PMID:12064624; IDA PMID:16650609; IEA
- Ybx3 (Y box binding protein 3): located in, IDA PMID:16650609
- Tjp1 (tight junction protein 1): located in, IDA PMID:29021339; IEA
- Gja10 (gap junction protein, alpha 10): located in, IEA; ISO
- Panx1 (Pannexin 1): located in, ISS; IEA; ISO
- Gjd3 (gap junction protein, delta 3): located in, IEA; ISO
- Ccn3 (cellular communication network factor 3): located in, IDA PMID:15213231; IEA; ISO
- Gja1 (gap junction protein, alpha 1): located in, IDA PMID:15048573; IDA PMID:15709751; IDA PMID:16565306; IDA PMID:16731531; 4 more
- Sgsm3 (small G protein signaling modulator 3): located in, ISO
- Gjb1 (gap junction protein, beta 1): located in, IDA PMID:12119284; IEA; ISO
- Calb2 (calbindin 2): located in, ISO
- Gja3 (gap junction protein, alpha 3): located in, IDA PMID:1659572; IEA; ISO
- Skp1 (S-phase kinase-associated protein 1): located in, IDA PMID:12117534
- Gjb6 (gap junction protein, beta 6): located in, IDA PMID:10197766; IDA PMID:12064610; IEA; ISO
- Gja5 (gap junction protein, alpha 5): located in, IEA; ISO
- Gjc1 (gap junction protein, gamma 1): located in, IDA PMID:11668048; IEA; ISO
- Gjb3 (gap junction protein, beta 3): located in, IDA PMID:12123633; IEA; ISO
- Gja4 (gap junction protein, alpha 4): located in, IDA PMID:10894813; TAS PMID:11978404; IEA
- Gjc2 (gap junction protein, gamma 2): located in, IDA PMID:16203097; IEA; ISO
- Panx3 (pannexin 3): located in, ISS; IEA; ISO

Genes annotated directly: located in, IEA (7):
- Gja6 (gap junction protein, alpha 6)
- Gja8 (gap junction protein, alpha 8)
- Gjb4 (gap junction protein, beta 4)
- Gjb5 (gap junction protein, beta 5)
- Gjc3 (gap junction protein, gamma 3)
- Gjd4 (gap junction protein, delta 4)
- Specc1l (sperm antigen with calponin homology and coiled-coil domains 1-like)

Further genes annotated to more specific terms (1):
Gje1

Identifier: GO:0005921
Synonyms: communicating junction; gap junction macula; gap junction plaque; macula communicans; zonula communicans
Parent terms: is a cell-cell junction
Child terms with annotated genes: connexin complex (20)
